Gene set: Advanced Lung Non-Squamous Non-Small Cell Carcinoma
Species: Homo sapiens
Database: Harmonizome dataset DisGeNET Gene-Disease Associations
Link: https://www.disgenet.org/browser/0/1/0/C4688308
Set type: disease
Association: gene-disease associations curated from genetic association studies
Measurement: genetic association by data aggregation from genome-wide association and other genetic association studies

Genes (10):
TGFA, TTF1, ALK, HGF, TYMS, IGFBP3, IGF1, EGFR, MTHFR, KRAS
